Cell type: Portal vein cell, Fetal liver
Species: Homo sapiens
Database: CellMarker 2.0
Papers: Comparative analysis of cell lineage differentiation during hepatogenesis in humans and mice at the single-cell transcriptome level. Cell research 2020 (PMID 32690901)
Tissue: Fetal liver
Condition: normal

Marker genes (1):
- ITGA3 (integrin subunit alpha 3): experiment (PMID 32690901)
